Organism: Mus musculus
Source: Gene Ontology annotations
Aspect: biological process
Evidence codes: IDA direct assay; IEA electronic annotation; IEP expression pattern; IMP mutant phenotype; ISO sequence orthology

Genes annotated directly (7):
- Camkv (CaM kinase-like vesicle-associated): involved in, IDA (occurs in glutamatergic synapse; occurs in hippocampal formation) PMID:27796283; IMP (occurs in glutamatergic synapse; occurs in hippocampal formation) PMID:27796283
- Egln1 (egl-9 family hypoxia-inducible factor 1): involved in, IDA (occurs in glutamatergic synapse; occurs in hippocampal formation) PMID:26972007; IEP (occurs in glutamatergic synapse; occurs in hippocampal formation) PMID:26972007; IMP (occurs in glutamatergic synapse; occurs in hippocampal formation) PMID:26972007
- Pdxp (pyridoxal (pyridoxine, vitamin B6) phosphatase): involved in, IDA (occurs in glutamatergic synapse; occurs in hippocampal formation) PMID:27212638; IMP (occurs in glutamatergic synapse; occurs in hippocampal formation) PMID:27212638
- Rapgef2 (Rap guanine nucleotide exchange factor (GEF) 2): involved in, IDA (occurs in cerebral cortex) PMID:26490870; IEP (occurs in cerebral cortex) PMID:26490870; IMP (occurs in cerebral cortex) PMID:26490870
- Rhoa (ras homolog family member A): involved in, IEA; ISO
- Rhob (ras homolog family member B): involved in, IDA (occurs in Schaffer collateral - CA1 synapse) PMID:20203211; IMP (occurs in Schaffer collateral - CA1 synapse) PMID:20203211
- Strn4 (striatin, calmodulin binding protein 4): involved in, ISO; IEA

Genes annotated directly: involved in, ISO (12):
Gsk3b, Ank3, Mrtfb, Cd44, Chmp2b, Phactr1, Strn, Cdc42, Mrtfa, Myo5b, Agap1, Nf1

Further genes annotated to more specific terms (14):
Limk1 Baiap2 Cyfip1 Prmt8 Cap2 Tiam1 Kalrn Dip2a Ptk2 Marcks Cttnbp2 Itsn1 Myh10 Amot

GO term: regulation of modification of postsynaptic structure
Any process that modulates the frequency, rate or extent of modification of postsynaptic structure.
Identifier: GO:0099159
Synonyms: regulation of postsynapse remodelling
Parent terms: is a regulation of modification of synaptic structure
Regulates: regulates modification of postsynaptic structure
Child terms with annotated genes: regulation of modification of postsynaptic actin cytoskeleton (15)
